Organism: Caenorhabditis elegans
Source: WormEnrichr library GO Biological Process 2018
Set type: genes annotated to a Gene Ontology biological process

Genes (15):
brc-1, brc-2, com-1, gen-1, him-6, hus-1, K02F3.12, mre-11, nse-1, rcq-5, rpa-1, sws-1, wrn-1, xpf-1, xpg-1

Gene list: recombinational repair (GO:0000725)
